# positive regulation of saliva secretion

Organism: Mus musculus
Source: Gene Ontology annotations
Aspect: biological process
Evidence codes: IDA direct assay; IEA electronic annotation; IMP mutant phenotype; ISO sequence orthology; ISS sequence or structural similarity

Any process that activates or increases the frequency, rate or extent of the regulated release of saliva.

Genes annotated directly (4):
- Negr1 (neuronal growth regulator 1): acts upstream of or within, IMP PMID:37216094
- Ppp3ca (protein phosphatase 3, catalytic subunit, alpha isoform): involved in, IMP PMID:21435446
- Tac4 (tachykinin 4): acts upstream of or within, IDA PMID:11062498
- Aqp1 (aquaporin 1): involved in, ISS; IEA; ISO

Identifier: GO:0046878
Synonyms: up regulation of saliva secretion; up-regulation of saliva secretion; upregulation of saliva secretion
Parent terms: is a regulation of saliva secretion; is a positive regulation of secretion; is a positive regulation of digestive system process
Regulates: positively regulates saliva secretion
